tRNA pseudouridine synthase activity
Xenopus tropicalis, Gene Ontology annotations

Catalysis of the reaction: tRNA uridine = tRNA pseudouridine. Conversion of uridine in a tRNA molecule to pseudouridine by rotation of the C1'-N-1 glycosidic bond of uridine in RNA to a C1'-C5.

Identifier: GO:0106029
Synonyms: transfer ribonucleate pseudouridine synthetase activity; transfer RNA pseudouridine synthetase activity; tRNA-pseudouridine synthase activity; tRNA-uridine isomerase activity; tRNA-uridine uracilmutase activity
Parent terms: is a pseudouridine synthase activity; is a catalytic activity, acting on a tRNA
Child terms with annotated genes: tRNA pseudouridine(38-40) synthase activity (3); tRNA pseudouridine(55) synthase activity (3); tRNA pseudouridine(38/39) synthase activity (1)
Aspect: molecular function
Evidence codes: IBA biological aspect of ancestor; IEA electronic annotation

Genes annotated directly (5):
- pus3 (pseudouridine synthase 3): enables, IBA
- pus1 (pseudouridylate synthase 1): enables, IEA
- rpusd4 (RNA pseudouridylate synthase domain containing 4): enables, IEA
- LOC100490752 (tRNA pseudouridine synthase A): enables, IEA; IBA
- pusl1 (pseudouridine synthase like 1): enables, IBA

Further genes annotated to more specific terms (3):
pus10 trub1 trub2
